# mast cell mediated immunity (GO:0002448)

Organism: Homo sapiens
Source: miEAA, GO Annotations indirect mature

microRNAs (4):
hsa-miR-127-3p, hsa-miR-29a-3p, hsa-miR-335-5p, hsa-miR-9-5p
